Organism: Homo sapiens
Source: Rat Genome Database disease ontology annotations
Evidence codes: IAGP association of genotype and phenotype

Genes annotated directly (85):
- COL12A1 (collagen type XII alpha 1 chain): IAGP from ClinVar PMID:28492532
- SPTAN1 (spectrin alpha, non-erythrocytic 1): IAGP from ClinVar PMID:25741868
- MAP2K2 (mitogen-activated protein kinase kinase 2): IAGP from ClinVar PMID:16439621
- SERPINA1 (serpin family A member 1): IAGP from ClinVar PMID:10194472
- TRAPPC4 (trafficking protein particle complex subunit 4): IAGP from ClinVar PMID:25741868
- ZBTB47 (zinc finger and BTB domain containing 47): IAGP from ClinVar PMID:25741868
- CLDN5 (claudin 5): IAGP from ClinVar PMID:25741868
- DSP (desmoplakin): IAGP from ClinVar PMID:25741868
- MYLK (myosin light chain kinase): IAGP from ClinVar PMID:25741868
- ZIC2 (Zic family zinc finger 2): IAGP from ClinVar PMID:11285244
- ALPL (alkaline phosphatase, biomineralization associated): IAGP from ClinVar PMID:24022022
- LZTR1 (leucine zipper like post translational regulator 1): IAGP from ClinVar PMID:24362817
- ZC4H2 (zinc finger C4H2-type containing): IAGP from ClinVar PMID:25741868
- PDE6A (phosphodiesterase 6A): IAGP from ClinVar PMID:22128245
- WDR44 (WD repeat domain 44): IAGP from ClinVar PMID:25741868
- FA2H (fatty acid 2-hydroxylase): IAGP from ClinVar PMID:25741868
- GABRG2 (gamma-aminobutyric acid type A receptor subunit gamma2): IAGP from ClinVar PMID:11326275; IAGP from ClinVar PMID:25741868
- CIT (citron rho-interacting serine/threonine kinase): IAGP from ClinVar PMID:25741868
- CACNA1A (calcium voltage-gated channel subunit alpha1 A): IAGP from ClinVar PMID:25741868
- PRMT9 (protein arginine methyltransferase 9): IAGP from ClinVar PMID:25741868
- SMARCAL1 (SNF2 related chromatin remodeling annealing helicase 1): IAGP from ClinVar PMID:11799392
- TRPV4 (transient receptor potential cation channel subfamily V member 4): IAGP from ClinVar PMID:28492532
- SBDS (SBDS ribosome maturation factor): IAGP from ClinVar PMID:12496757
- COL9A3 (collagen type IX alpha 3 chain): IAGP from ClinVar PMID:25741868; IAGP from ClinVar PMID:28492532
- DYNC1H1 (dynein cytoplasmic 1 heavy chain 1): IAGP from ClinVar PMID:22368300; IAGP from ClinVar PMID:25741868
- TRIM33 (tripartite motif containing 33): IAGP from ClinVar PMID:25741868
- CHRNB2 (cholinergic receptor nicotinic beta 2 subunit): IAGP from ClinVar PMID:26467025
- RHAG (Rh associated glycoprotein): IAGP from ClinVar PMID:10467273
- EMC1 (ER membrane protein complex subunit 1): IAGP from ClinVar PMID:25741868
- MAP2K1 (mitogen-activated protein kinase kinase 1): IAGP from ClinVar PMID:25741868
- PYCR1 (pyrroline-5-carboxylate reductase 1): IAGP from ClinVar PMID:19648921
- EFTUD2 (elongation factor Tu GTP binding domain containing 2): IAGP from ClinVar PMID:24470203
- FAS (Fas cell surface death receptor): IAGP from ClinVar PMID:25741868
- FRA10AC1 (FRA10A associated CGG repeat 1): IAGP from ClinVar PMID:25741868
- PTDSS1 (phosphatidylserine synthase 1): IAGP from ClinVar PMID:28492532
- SCN11A (sodium voltage-gated channel alpha subunit 11): IAGP from ClinVar PMID:16199547
- UBR5 (ubiquitin protein ligase E3 component n-recognin 5): IAGP from ClinVar PMID:25741868
- COL3A1 (collagen type III alpha 1 chain): IAGP from ClinVar PMID:25741868
- VPS13A (vacuolar protein sorting 13 homolog A): IAGP from ClinVar PMID:25741868
- COL6A1 (collagen type VI alpha 1 chain): IAGP from ClinVar PMID:15689448; IAGP from ClinVar PMID:25741868
- FLCN (folliculin): IAGP from ClinVar PMID:25741868
- ADNP (activity dependent neuroprotector homeobox): IAGP from ClinVar PMID:24531329
- FBN1 (fibrillin 1): IAGP from ClinVar PMID:11826022
- COL2A1 (collagen type II alpha 1 chain): IAGP from ClinVar PMID:16755660
- NSD1 (nuclear receptor binding SET domain protein 1): IAGP from ClinVar PMID:25741868
- ASS1 (argininosuccinate synthase 1): IAGP from ClinVar PMID:11941481
- DIAPH1 (diaphanous related formin 1): IAGP from ClinVar PMID:28492532
- CACNA1C (calcium voltage-gated channel subunit alpha1 C): IAGP from ClinVar PMID:25741868
- MVK (mevalonate kinase): IAGP from ClinVar PMID:10369261
- TNFRSF13B (TNF receptor superfamily member 13B): IAGP from ClinVar PMID:17697196
- PTPN11 (protein tyrosine phosphatase non-receptor type 11): IAGP from ClinVar PMID:15520399
- CTCF (CCCTC-binding factor): IAGP from ClinVar PMID:25741868
- KMT2E (lysine methyltransferase 2E (inactive)): IAGP from ClinVar PMID:25741868
- COL11A1 (collagen type XI alpha 1 chain): IAGP from ClinVar PMID:28492532
- BPTF (bromodomain PHD finger transcription factor): IAGP from ClinVar PMID:28942966
- SHANK3 (SH3 and multiple ankyrin repeat domains 3): IAGP from ClinVar PMID:25188300
- RPL13 (ribosomal protein L13): IAGP from ClinVar PMID:23956136
- RYR1 (ryanodine receptor 1): IAGP from ClinVar PMID:25741868
- NTHL1 (nth like DNA glycosylase 1): IAGP from ClinVar PMID:25741868
- SNAP25 (synaptosome associated protein 25): IAGP from ClinVar PMID:25741868
- PHIP (PHIP subunit of CUL4-Ring ligase complex): IAGP from ClinVar PMID:25741868
- AFG2A (AAA ATPase AFG2A): IAGP from ClinVar PMID:25741868
- SPG11 (SPG11 vesicle trafficking associated, spatacsin): IAGP from ClinVar PMID:18079167
- PIK3CA (phosphatidylinositol-4,5-bisphosphate 3-kinase catalytic subunit alpha): IAGP from ClinVar PMID:15647370
- MFAP5 (microfibril associated protein 5): IAGP from ClinVar PMID:28492532
- OGDHL (oxoglutarate dehydrogenase L): IAGP from ClinVar PMID:25741868
- CDK13 (cyclin dependent kinase 13): IAGP from ClinVar PMID:25741868
- SCN4A (sodium voltage-gated channel alpha subunit 4): IAGP from ClinVar PMID:1310898
- LAMA2 (laminin subunit alpha 2): IAGP from ClinVar PMID:25741868
- SLC26A2 (solute carrier family 26 member 2): IAGP from ClinVar PMID:25741868
- POLR3B (RNA polymerase III subunit B): IAGP from ClinVar PMID:22036172
- CYP11B2 (cytochrome P450 family 11 subfamily B member 2): IAGP from ClinVar PMID:10965212
- MED13L (mediator complex subunit 13L): IAGP from ClinVar PMID:25741868
- COL1A1 (collagen type I alpha 1 chain): IAGP from ClinVar PMID:16786509; IAGP from ClinVar PMID:25741868
- MED12 (mediator complex subunit 12): IAGP from ClinVar PMID:25741868; IAGP from ClinVar PMID:28492532
- SALL1 (spalt like transcription factor 1): IAGP from ClinVar PMID:28492532
- ACTA2 (actin alpha 2, smooth muscle): IAGP from ClinVar PMID:15138499
- C19orf12 (chromosome 19 open reading frame 12): IAGP from ClinVar PMID:25741868
- COASY (Coenzyme A synthase): IAGP from ClinVar PMID:25741868
- ADAMTS2 (ADAM metallopeptidase with thrombospondin type 1 motif 2): IAGP from ClinVar PMID:28492532
- CHD2 (chromodomain helicase DNA binding protein 2): IAGP from ClinVar PMID:25741868
- ZNF469 (zinc finger protein 469): IAGP from ClinVar PMID:25741868
- BRAF (B-Raf proto-oncogene, serine/threonine kinase): IAGP from ClinVar PMID:16439621; IAGP from ClinVar PMID:17704260
- ACTL6A (actin like 6A): IAGP from ClinVar PMID:25741868
- TNXB (tenascin XB): IAGP from ClinVar PMID:25741868

Genes annotated directly: IAGP from ClinVar (14):
- ADAR (adenosine deaminase RNA specific)
- AFG3L2 (AFG3 like matrix AAA peptidase subunit 2)
- ATP1A3 (ATPase Na+/K+ transporting subunit alpha 3)
- CHMP2B (charged multivesicular body protein 2B)
- FBN2 (fibrillin 2)
- HNRNPU (heterogeneous nuclear ribonucleoprotein U)
- IFIH1 (interferon induced with helicase C domain 1)
- NRXN3 (neurexin 3)
- PIEZO2 (piezo type mechanosensitive ion channel component 2)
- PUF60 (poly(U) binding splicing factor 60)
- SCAF1 (SR-related CTD associated factor 1)
- SLC35A2 (solute carrier family 35 member A2)
- SON (SON DNA and RNA binding protein)
- USP9X (ubiquitin specific peptidase 9 X-linked)

Further genes annotated to more specific terms (2):
LRP1, GDF5

Disease: developmental dysplasia of the hip
A bone development disease characterized by abnormality of the seating of the femoral head in the acetabulum.
Identifier: DOID:0060930
Synonyms: acetabular dysplasia; DDH; developmental hip dysplasia
Parent terms: is a bone development disease; is a Congenital Hip Dislocation
Child terms with annotated genes: developmental dysplasia of the hip 1 (1); Developmental Dysplasia of the Hip 3 (1); Developmental Dysplasia of the Hip 4 (1)
